Set: PMC2774738__F3
Species: Homo sapiens
Database: Harmonizome dataset PFOCR Pathway Figure Associations 2023
Description: Specification of cell fate in the mammalian cochlea (Pathway Figure Optical Character Recognition, )
Study: PMC2774738
Link: https://pfocr.wikipathways.org/figures/PMC2774738__F3.html
Set type: pathway

Genes (20):
ATOH1 BMP4 EYA1 FGF20 FGF8 FGFR1 FGFR3 GLI3 HES1 HES5 HEY1 HEY2 ID1 ID2 ID3 JAG1 JAG2 LFNG SHH SOX2
